Organism: Rattus norvegicus
Source: Gene Ontology annotations
Aspect: molecular function
Evidence codes: IBA biological aspect of ancestor; IEA electronic annotation; ISO sequence orthology; ISS sequence or structural similarity

Genes annotated directly (4):
- Fen1 (flap structure-specific endonuclease 1): enables, IBA; IEA; ISO
- Nynrin (NYN domain and retroviral integrase containing): enables, IEA
- Rnaseh1 (ribonuclease H1): enables, IEA; ISS; IBA; ISO
- Rnaseh2a (ribonuclease H2, subunit A): enables, IEA; ISS; IBA; ISO

GO term: RNA-DNA hybrid ribonuclease activity
Catalysis of the endonucleolytic cleavage of RNA in RNA-DNA hybrids to 5'-phosphomonoesters.
Identifier: GO:0004523
Synonyms: calf thymus ribonuclease H activity; ribonuclease H activity; RNase H activity
Parent terms: is a RNA endonuclease activity producing 5'-phosphomonoesters, hydrolytic mechanism
